Organism: Mus musculus
Source: miEAA, GO Annotations indirect mature

microRNAs (3):
- mmu-miR-3074-2-3p
- mmu-miR-30e-5p
- mmu-miR-758-3p

microRNA set: structural constituent of postsynaptic specialization (GO:0098879)
